Organism: Homo sapiens
Source: DisGeNET, all sources
Class: Neoplastic Process

Score below 0.1, mostly text-mined (33):
EGFR, ALK, CD274, CSF1R, CYP19A1, ESR2, FHIT, GRIN2B, ID1, IL9, KIF5B, RPSA, NNAT, MAPK1, PSMD7, RPE65, SPP1, SRC, ST13, UVRAG, TP63, ARHGEF2, RABEPK, LANCL1, STIP1,
EBNA1BP2, CKAP4, GOLM1, ZFR, HOPX, ARMH1, MIR375, H3P28

Disease: Non-small cell carcinoma
UMLS: C1266002
